Gene set: ovary epithelium
Species: Homo sapiens
Database: Harmonizome dataset TISSUES Text-mining Tissue Protein Expression Evidence Scores
Set type: tissue
Association: protein-tissue associations from automated text-mining of biomedical literature
Measurement: association by text-mining

Genes (560):
BRCA1, TP53, OPCML, FSHR, CDH1, CLDN3, ESR1, BRCA2, ERBB2, NTM, RHBDF2, HRAS, PTEN, FOXD4L4, CDH2, NRAS, LPAR2, TCEAL7, PGR, PAX8, PIK3CA, TERT, FARP1, KRAS, CLDN4,
QRICH2, SALL2, BIRC5, DIRAS3, ZNF654, PRR15L, C3orf38, AKT1, ZNF217, DNAJC15, GTF2A1, PCNA, ARMCX1, EGFR, VGLL3, DAB2, ESR2, TICAM2, GNRH2, GPR45, CDKN2A, AMHR2, WFDC2, MMP2, TCEA3,
TGFB1, KRT7, AMER1, MYNN, MSLN, INHA, TMEM97, WT1, PLAU, DLEC1, SCGB2A1, MTOR, DPH1, PTGS2, EZH2, KLF8, CASP3, HSD17B1P1, HEG1, HNF1B, AKNA, PLXNA3, CALB2, SMAD4, FASLG,
PLAGL1, CGGBP1, XIAP, H3-3A, H3-3B, ARID1A, CDCA7, USP44, BAX, FOXL2, GNRHR, CCND1, PRSS8, GATA6, B4GALNT3, CDK2, EPCAM, KITLG, NANOG, FGF7, STAT3, MUC1, TMEM259, H3-7, FILIP1L,
TNFSF10, FKBP10, ARPC1A, FSCN3, ACVR1, RASSF1, UNC45A, ZNF74, FSCN2, SOX2, AKT2, CMTM5, KLK10, MMP9, SNCG, PHB1, CLDN7, WNT5A, GREB1, CADM2, NUAK2, BMI1, ADAM19, CDKN1A, AR,
XCL2, ERBB4, HSD17B12, PTGS1, BCL2L1, LSM14A, THOC1, CTNNB1, USP36, C19orf33, MIR187, HSD11B1, CCN2, SLC2A1, SEBOX, EEF1A2, FN1, FSCN1, MIR100, NCAPD2, IL1A, DNMT1, ADGRL1, RB1, RPS6KB1,
EPB41L3, TFAP4, AGR3, CCT3, RNPS1, ALCAM, HOXA10, HMGA2, E2F5, NEFH, PLAAT3, GATA4, SKIL, RPS6KA2, ZHX2, BIRC2, CLDN1, HOXD9, RNF138, DACT3, OVGP1, SULF1, SYCP3, BCL2, KRT8,
CYP1B1, ALDH1A1, CASP8, APPL1, PML, LEF1, CXCL12, FGF2, CDH6, ZP2, CNN3, RBBP7, GUCY1B1, POU6F1, CHRNB1, EPHB1, CCNE2, FOLR1, NAB1, NOTCH3, PIK3C2B, ANXA10, TWNK, CD44, MIB1,
CRISP3, SMAD2, PEG3, DHH, VEGFA, DTL, SUZ12, CCNB1, PUM1, EZR, HOXA9, TMPRSS3, WIPI1, BARX2, NR5A1, GNRH1, GBE1, CIAPIN1, BUB1, SELENBP1, JUN, CASP9, PAX2, EHD2, TNF,
AREG, ROBO2, KLK6, LZTS1, TGIF2, KRT6B, FBXO5, CLDN15, FST, LGR5, PLG, PARP3, DDR1, NOTCH4, JAG2, HIPK3, MDM2, BSG, MNX1, PIK3R3, PAPPA, SNW1, HSD3B1, DNMT3B, DAXX,
RBP1, WWOX, MUC16, EMSY, CNTN4, HTR2B, PDGFRB, LHCGR, TST, ALDH7A1, SLC4A9, PURA, GMFB, IPO7, SPP1, E2F3, NAGK, GBGT1, PRCD, ROBO1, IGFBP2, SLCO4A1, PPP2R1A, IRF2, CDK4,
ST6GAL1, HUS1, HNF4A, CELF4, TPGS2, RGCC, PTPN6, APOBEC3B, CHMP2B, CD9, FTSJ1, PPP1R13L, GLIPR1, BECN1, CSF1R, MIR21, MTA2, PCSK6, CLEC3B, ICAM4, PTGER4, CHST4, CRABP2, NDUFA13, RGS10,
IGFBP4, MET, KLK7, NKX2-1, KRT20, CDKN3, FOXQ1, MICA, PCSK7, FAF1, TGFB3, EIF2AK1, RGS6, SCG5, MTUS1, CYP19A1, ANGPTL2, GNAI2, IL6, ELF4, PGRMC1, CTNNA3, INSRR, IL1B, NME2,
TGFBR2, RACGAP1, E2F4, CARD17P, PARP1, CDKN1B, MAP2K6, HAAO, BCL2L2, PLK3, GNRHR2, MEIS2, BAMBI, UQCRFS1, AURKA, PTPN1, SEMA3E, EIF3A, BCL9, NOTCH1, XAGE1B, RAET1E, PGRMC2, HSD17B6, KLK4,
PDCD10, RAD17, RGS4, GPR150, EHD1, CCL25, RPL29, SEMA3B, OGFR, RGS19, DYRK1B, MMP7, STC2, SPON1, GDF3, NRP1, RAD9A, MYC, DLC1, TFAP2C, HPSE2, QNG1, PRTFDC1, HSD11B2, CRABP1,
PELP1, NFYA, PTK6, BACH2, PRR15, RAP1GAP, MED1, RUNX1T1, ADD1, HSD17B2, CLEC11A, NEO1, RGS2, NAGA, HOXA4, ILK, DSC2, AKT3, SRPK1, NR2F2, CHFR, ITGA8, ID3, TMC6, ACVR1C,
OCLN, DSC3, PTAFR, NR3C1, HOXD11, DAP, INSIG1, HSD3B2, YAP1, ELOVL6, CD164, ZEB1, TNFRSF21, CASP4, CKAP5, XCR1, PYCARD, PIK3R2, ABCC6, CYP11A1, CASR, LOX, ZFYVE9, XCL1, CNTN6,
JPT1, SLC34A2, LIPG, PLXNA1, DDB1, STAR, PTK2B, ACVR2A, RAB35, DAZL, KRT18, NDC80, FURIN, L1CAM, SALL4, NUF2, CLDN11, RRAD, NMU, FBXO32, BST1, VASP, SWAP70, SFN, MIRLET7C,
ESRRG, GAL3ST1, TLN1, ESRRB, RAB25, KLK5, HDAC1, STYK1, IL13, OSMR, IL24, BCAM, TCEA1, BARD1, DDIT4, TSC22D3, SPRY2, NME1-NME2, ULBP2, DOCK1, NEDD9, CEACAM1, CTCFL, IL6R, PROK1,
HTR1F, CLDN16, TPT1, FADD, MT3, MASP2, DACH1, PLD1, MAP3K11, EPHA5, CASP10, E2F1, HDAC11, ESRRA, ATF3, TFE3, TFG, TGFBR1, GDF2, KRT4, EPHA3, POU1F1, MSMB, SEMA3F, RNASEL,
IL18, HOXB7, HEY1, PIK3CB, MAP2K4, SFRP2, ATF2, KLF6, SPRY1, IFNA21, CBX3, KPNA2, PTBP1, RPS6, FANCD2, TACC3, HDAC9, HMGA1, WWTR1, ANGPTL4, LIFR, SPO11, MAGEA1, IFNA17, GSTO1,
COL4A2, MAP4K4, CD151, GP2, EMD, LRPAP1, HGF, TRAF3, COL7A1, LHX9, FOXO1, ROBO4, CIB1, KAT2B, CHL1, KIT, CDH11, COX8A, YBX1, CTTN, BMP4, MIR22, NFIB, DLX5, RALA,
CTNNA1, NFIA, MBTPS1, MBL2, SMAD3, RASA1, XPO1, PTS, TCF21, CASD1
